Organism: Homo sapiens
Source: miEAA, miRWalk GO mature

microRNAs (68):
hsa-let-7b-5p, hsa-let-7c-5p, hsa-let-7d-5p, hsa-let-7e-5p, hsa-miR-1-3p, hsa-miR-103a-3p, hsa-miR-106b-3p, hsa-miR-106b-5p, hsa-miR-122-5p, hsa-miR-1224-3p, hsa-miR-1227-3p, hsa-miR-1229-3p, hsa-miR-124-3p, hsa-miR-125b-2-3p, hsa-miR-125b-5p, hsa-miR-128-3p, hsa-miR-130b-3p, hsa-miR-130b-5p, hsa-miR-151a-5p, hsa-miR-155-5p, hsa-miR-15b-5p, hsa-miR-16-5p, hsa-miR-17-5p, hsa-miR-186-5p, hsa-miR-18a-3p,
hsa-miR-18a-5p, hsa-miR-193a-3p, hsa-miR-193b-3p, hsa-miR-196a-5p, hsa-miR-196b-5p, hsa-miR-197-3p, hsa-miR-19b-3p, hsa-miR-204-5p, hsa-miR-222-3p, hsa-miR-224-5p, hsa-miR-24-3p, hsa-miR-25-3p, hsa-miR-26b-5p, hsa-miR-27a-3p, hsa-miR-30a-3p, hsa-miR-30a-5p, hsa-miR-30b-5p, hsa-miR-30c-5p, hsa-miR-32-5p, hsa-miR-320a-3p, hsa-miR-320b, hsa-miR-324-3p, hsa-miR-335-5p, hsa-miR-339-5p, hsa-miR-33a-5p,
hsa-miR-34a-5p, hsa-miR-361-5p, hsa-miR-484, hsa-miR-615-3p, hsa-miR-652-3p, hsa-miR-7-5p, hsa-miR-708-5p, hsa-miR-744-5p, hsa-miR-760, hsa-miR-766-3p, hsa-miR-877-3p, hsa-miR-877-5p, hsa-miR-9-5p, hsa-miR-92a-3p, hsa-miR-92b-3p, hsa-miR-93-5p, hsa-miR-940, hsa-miR-98-5p

microRNA set: GO0035097 histone methyltransferase complex
